# cochlea morphogenesis

Organism: Gallus gallus
Source: Gene Ontology annotations
Aspect: biological process
Evidence codes: IEA electronic annotation; IMP mutant phenotype

The process in which the cochlea is generated and organized.

Genes annotated directly (1):
- IGF1 (insulin like growth factor 1): involved in, IMP PMID:14550788

Genes annotated directly: involved in, IEA (6):
- HOXA1 (homeobox A1)
- POU3F4 (POU class 3 homeobox 4)
- NECTIN3 (nectin cell adhesion molecule 3)
- MYO3B (myosin IIIB)
- NECTIN1 (nectin cell adhesion molecule 1)
- TBX2 (T-box transcription factor 2)

Identifier: GO:0090103
Parent terms: is a embryonic morphogenesis; part of inner ear morphogenesis; part of cochlea development
